retinitis pigmentosa 45
Xenopus laevis, Alliance of Genome Resources disease annotations

A retinitis pigmentosa that has material basis in mutation in the CNGB1 gene on chromosome 16q13.

Identifier: DOID:0110402
Synonyms: CNGB1-RELATED CONDITION; CNGB1-RELATED DISORDERS; CNGB1-RELATED RETINOPATHY; RP45
Parent terms: is a autosomal recessive disease; is a retinitis pigmentosa
Evidence codes: IEA electronic annotation

Associated genes (2):
- cngb1.L (cyclic nucleotide gated channel beta 1 L homeolog): implicated via orthology, IEA based on CNGB1 (Hsa)
- cngb1.S (cyclic nucleotide gated channel beta 1 S homeolog): implicated via orthology, IEA based on CNGB1 (Hsa)
